# camera-type eye photoreceptor cell fate commitment

Organism: Rattus norvegicus
Source: Gene Ontology annotations
Aspect: biological process
Evidence codes: ISO sequence orthology

The process in which the developmental fate of a cell becomes restricted such that it will develop into a photoreceptor cell in a camera-type eye.

Genes annotated directly (1):
- Ihh (Indian hedgehog signaling molecule): acts upstream of or within, ISO

Further genes annotated to more specific terms (1):
- Casz1 (castor zinc finger 1)

Identifier: GO:0060220
Parent terms: is a eye photoreceptor cell fate commitment; part of camera-type eye photoreceptor cell differentiation
Child terms with annotated genes: retinal rod cell fate commitment (1)
